Organism: Homo sapiens
Source: MSigDB 2026.2.Hs, GO biological process

Members (19):
IGFBP7, PTGDR2, ANKRD13C, GNG2, AKR1C3, PTGDR, GNAS, TNFSF4, CCL21, CCR7, PTGER2, ADCY6, PTGER4, AKAP8, PTGFR, AKR1C2, CCL19, GNB1, SFRP1

Gene set: GOBP_CELLULAR_RESPONSE_TO_PROSTAGLANDIN_STIMULUS
cellular response to prostaglandin stimulus
Exact source: GO:0071379
